# MP_ENHANCED_BEHAVIORAL_RESPONSE_TO_XENOBIOTIC

Organism: Mus musculus
Source: MSigDB 2026.2.Mm, Mammalian Phenotype Ontology

increased sensitivity to a foreign compound capable of inducing the appearance of behavioral response, such as consumption preference, induced hyperactivity or stereotypic behavior, or reduced dosage threshold for the appearance of the behavioral response

Members (67):
- Adgrl3 (adhesion G protein-coupled receptor L3)
- Adh1 (alcohol dehydrogenase 1 (class I))
- Adh7 (alcohol dehydrogenase 7 (class IV), mu or sigma polypeptide)
- Aldh2 (aldehyde dehydrogenase 2, mitochondrial)
- Alk (anaplastic lymphoma kinase)
- Anks1b (ankyrin repeat and sterile alpha motif domain containing 1B)
- Atp1a1 (ATPase, Na+/K+ transporting, alpha 1 polypeptide)
- Atp1a3 (ATPase, Na+/K+ transporting, alpha 3 polypeptide)
- Bace1 (beta-site APP cleaving enzyme 1)
- Bloc1s3 (biogenesis of lysosomal organelles complex-1, subunit 3)
- Cacna1a (calcium channel, voltage-dependent, P/Q type, alpha 1A subunit)
- Cacna1b (calcium channel, voltage-dependent, N type, alpha 1B subunit)
- Calca (calcitonin/calcitonin-related polypeptide, alpha)
- Cckbr (cholecystokinin B receptor)
- Chrna4 (cholinergic receptor, nicotinic, alpha polypeptide 4)
- Clcn3 (chloride channel, voltage-sensitive 3)
- Clock (clock circadian regulator)
- Cyfip2 (cytoplasmic FMR1 interacting protein 2)
- Cyp1a2 (cytochrome P450, family 1, subfamily a, polypeptide 2)
- Cyp2e1 (cytochrome P450, family 2, subfamily e, polypeptide 1)
- Dlg4 (discs large MAGUK scaffold protein 4)
- Dlgap3 (DLG associated protein 3)
- Drd2 (dopamine receptor D2)
- Drd3 (dopamine receptor D3)
- Drd4 (dopamine receptor D4)
- Fyn (Fyn proto-oncogene, Src family tyrosine kinase)
- Gabra2 (gamma-aminobutyric acid type A receptor subunit alpha 2)
- Gabrb1 (gamma-aminobutyric acid type A receptor subunit beta 1)
- Gabrg2 (gamma-aminobutyric acid type A receptor, subunit gamma 2)
- Gnaz (guanine nucleotide binding protein, alpha z subunit)
- Gpr52 (G protein-coupled receptor 52)
- Grk6 (G protein-coupled receptor kinase 6)
- Homer1 (homer scaffolding protein 1)
- Homer2 (homer scaffolding protein 2)
- Htr2c (5-hydroxytryptamine (serotonin) receptor 2C)
- Htr6 (5-hydroxytryptamine (serotonin) receptor 6)
- Il6 (interleukin 6)
- Lmo4 (LIM domain only 4)
- Lmtk3 (lemur tyrosine kinase 3)
- Lyst (lysosomal trafficking regulator)
- Nacc1 (nucleus accumbens associated 1, BEN and BTB (POZ) domain containing)
- Nos1 (nitric oxide synthase 1, neuronal)
- Nr4a2 (nuclear receptor subfamily 4, group A, member 2)
- Oprm1 (opioid receptor, mu 1)
- Pde11a (phosphodiesterase 11A)
- Per2 (period circadian clock 2)
- Pnoc (prepronociceptin)
- Pomc (pro-opiomelanocortin-alpha)
- Por (cytochrome p450 oxidoreductase)
- Ppp1r14c (protein phosphatase 1, regulatory inhibitor subunit 14C)
- Ppp1r1b (protein phosphatase 1, regulatory inhibitor subunit 1B)
- Ppp1r9a (protein phosphatase 1, regulatory subunit 9A)
- Ppp1r9b (protein phosphatase 1, regulatory subunit 9B)
- Prkar2b (protein kinase, cAMP dependent regulatory, type II beta)
- Prkcg (protein kinase C, gamma)
- Ryr1 (ryanodine receptor 1, skeletal muscle)
- Scn8a (sodium channel, voltage-gated, type VIII, alpha)
- Sipa1l1 (signal-induced proliferation-associated 1 like 1)
- Slc17a8 (solute carrier family 17 (sodium-dependent inorganic phosphate cotransporter), member 8)
- Slc18a2 (solute carrier family 18 (vesicular monoamine), member 2)
- Slc6a1 (solute carrier family 6 (neurotransmitter transporter, GABA), member 1)
- Slc6a2 (solute carrier family 6 (neurotransmitter transporter, noradrenalin), member 2)
- Slc6a4 (solute carrier family 6 (neurotransmitter transporter, serotonin), member 4)
- Slitrk5 (SLIT and NTRK-like family, member 5)
- Sod1 (superoxide dismutase 1, soluble)
- Taar1 (trace amine-associated receptor 1)
- Unc79 (unc-79 homolog)

Exact source: MP:0009746
